# Vesicular Stomatitis

Organism: Mus musculus
Source: Rat Genome Database disease ontology annotations
Evidence codes: IMP mutant phenotype; ISO sequence orthology

A viral disease caused by at least two distinct species (serotypes) in the VESICULOVIRUS genus: VESICULAR STOMATITIS INDIANA VIRUS and VESICULAR STOMATITIS NEW JERSEY VIRUS. It is characterized by vesicular eruptions on the ORAL MUCOSA in cattle, horses, pigs, and other animals. In humans, vesicular stomatitis causes an acute influenza-like illness.

Genes annotated directly (3):
- Ehmt2 (euchromatic histone lysine N-methyltransferase 2): ISO from CTD PMID:26418342
- Ripk3 (receptor-interacting serine-threonine kinase 3): ameliorates, IMP PMID:25326752
- Stat2 (signal transducer and activator of transcription 2): exacerbates, IMP PMID:32759968

Identifier: DOID:9004379
Synonyms: Vesicular Stomatitides
Parent terms: is a Animal Diseases; is a Rhabdoviridae Infections; is a stomatitis
